Organism: Macaca mulatta
Source: Gene Ontology annotations
Aspect: biological process
Evidence codes: IBA biological aspect of ancestor; IEA electronic annotation

Genes annotated directly: involved in, IEA (46):
- ASIC1 (acid sensing ion channel subunit 1)
- SLC4A4 (solute carrier family 4 member 4)
- SLC9A7 (solute carrier family 9 member A7)
- SLC9A3 (solute carrier family 9 member A3)
- SCNN1A
- ASIC4 (acid sensing ion channel subunit family member 4)
- SLC23A1 (solute carrier family 23 member 1)
- SLC9A1 (solute carrier family 9 member A1)
- SLC4A11 (solute carrier family 4 member 11)
- SCN10A
- SLC12A3 (solute carrier family 12 member 3)
- SCN4B
- KCNE3 (potassium voltage-gated channel subfamily E regulatory subunit 3)
- ASIC3 (acid sensing ion channel subunit 3)
- SLC9A2 (solute carrier family 9 member A2)
- SLC9A6 (solute carrier family 9 member A6)
- SLC38A7 (solute carrier family 38 member 7)
- ATP1B2 (ATPase Na+/K+ transporting subunit beta 2)
- ATP1B4 (ATPase Na+/K+ transporting family member beta 4)
- SLC9A4 (solute carrier family 9 member A4)
- SCN3B
- SCNN1G
- SLC9A8 (solute carrier family 9 member A8)
- SCN11A
- SCN3A
- SLC9A5 (solute carrier family 9 member A5)
- ASIC2 (acid sensing ion channel subunit 2)
- TMEM43 (transmembrane protein 43)
- SLC34A3 (solute carrier family 34 member 3)
- ATP1B1 (ATPase Na+/K+ transporting subunit beta 1)
- SCN2A
- SCN8A
- SCN1A
- SCNN1D
- SCNN1B
- ASIC5 (acid sensing ion channel subunit family member 5)
- SCN4A
- SLC9A9 (solute carrier family 9 member A9)
- SCN9A
- SCN5A
- SLC9B2 (solute carrier family 9 member B2)
- ATP4B (ATPase H+/K+ transporting subunit beta)
- SCN1B
- COMMD3 (COMM domain containing 3)
- ATP1B3 (ATPase Na+/K+ transporting subunit beta 3)
- KCNQ1 (potassium voltage-gated channel subfamily Q member 1)

Genes annotated directly: involved in, IBA (7):
- SLC5A12 (solute carrier family 5 member 12)
- SLC5A8 (solute carrier family 5 member 8)
- SLC5A5 (solute carrier family 5 member 5)
- SLC13A1 (solute carrier family 13 member 1)
- CATSPER3 (cation channel sperm associated 3)
- SLC5A6 (solute carrier family 5 member 6)
- CATSPER4 (cation channel sperm associated 4)

Further genes annotated to more specific terms (87):
- ANO6 (anoctamin 6)
- ATP12A (ATPase H+/K+ transporting non-gastric alpha2 subunit)
- ATP1A1 (ATPase Na+/K+ transporting subunit alpha 1)
- ATP1A3 (ATPase Na+/K+ transporting subunit alpha 3)
- ATP1A4 (ATPase Na+/K+ transporting subunit alpha 4)
- ATP4A (ATPase H+/K+ transporting subunit alpha)
- CACNA1G (calcium voltage-gated channel subunit alpha1 G)
- CACNA1H (calcium voltage-gated channel subunit alpha1 H)
- CACNA1I (calcium voltage-gated channel subunit alpha1 I)
- CNNM4
- EDN1 (endothelin 1)
- EDNRA (endothelin receptor type A)
- EDNRB (endothelin receptor type B)
- GRIN1 (glutamate ionotropic receptor NMDA type subunit 1)
- GRIN2A (glutamate ionotropic receptor NMDA type subunit 2A)
- HCN1 (hyperpolarization activated cyclic nucleotide gated potassium channel 1)
- HCN2
- HCN3 (hyperpolarization activated cyclic nucleotide gated potassium channel 3)
- HCN4 (hyperpolarization activated cyclic nucleotide gated potassium channel 4)
- KCNK1 (potassium two pore domain channel subfamily K member 1)
- KLHL3 (kelch like family member 3)
- MAGED2 (MAGE family member D2)
- NALCN
- NALF1 (NALCN channel auxiliary factor 1)
- OSR1 (odd-skipped related transcription factor 1)
- OXSR1 (oxidative stress responsive kinase 1)
- PKD2 (polycystin 2, transient receptor potential cation channel)
- PKD2L1 (polycystin 2 like 1, transient receptor potential cation channel)
- SLC12A1 (solute carrier family 12 member 1)
- SLC12A2 (solute carrier family 12 member 2)
- SLC13A2 (solute carrier family 13 member 2)
- SLC13A3 (solute carrier family 13 member 3)
- SLC13A4 (solute carrier family 13 member 4)
- SLC13A5 (solute carrier family 13 member 5)
- SLC20A1 (solute carrier family 20 member 1)
- SLC20A2 (solute carrier family 20 member 2)
- SLC24A1 (solute carrier family 24 member 1)
- SLC24A2 (solute carrier family 24 member 2)
- SLC24A3 (solute carrier family 24 member 3)
- SLC24A4 (solute carrier family 24 member 4)
- SLC24A5 (solute carrier family 24 member 5)
- SLC28A3 (solute carrier family 28 member 3)
- SLC34A1 (solute carrier family 34 member 1)
- SLC34A2 (solute carrier family 34 member 2)
- SLC4A10 (solute carrier family 4 member 10)
- SLC4A5 (solute carrier family 4 member 5)
- SLC4A7 (solute carrier family 4 member 7)
- SLC4A8 (solute carrier family 4 member 8)
- SLC4A9 (solute carrier family 4 member 9)
- SLC5A1 (solute carrier family 5 member 1)
- SLC5A2 (solute carrier family 5 member 2)
- SLC5A3 (solute carrier family 5 member 3)
- SLC5A9 (solute carrier family 5 member 9)
- SLC6A1 (solute carrier family 6 member 1)
- SLC6A11 (solute carrier family 6 member 11)
- SLC6A12 (solute carrier family 6 member 12)
- SLC6A13 (solute carrier family 6 member 13)
- SLC6A14 (solute carrier family 6 member 14)
- SLC6A15 (solute carrier family 6 member 15)
- SLC6A16 (solute carrier family 6 member 16)
- SLC6A17 (solute carrier family 6 member 17)
- SLC6A18 (solute carrier family 6 member 18)
- SLC6A19 (solute carrier family 6 member 19)
- SLC6A2 (solute carrier family 6 member 2)
- SLC6A20 (solute carrier family 6 member 20)
- SLC6A3 (solute carrier family 6 member 3)
- SLC6A4 (solute carrier family 6 member 4)
- SLC6A5 (solute carrier family 6 member 5)
- SLC6A6 (solute carrier family 6 member 6)
- SLC6A7 (solute carrier family 6 member 7)
- SLC6A8 (solute carrier family 6 member 8)
- SLC6A9 (solute carrier family 6 member 9)
- SLC8A1 (solute carrier family 8 member A1)
- SLC8A2 (solute carrier family 8 member A2)
- SLC8A3 (solute carrier family 8 member A3)
- SLC8B1 (solute carrier family 8 member B1)
- SLC9B1 (solute carrier family 9 member B1)
- SLC9C1 (solute carrier family 9 member C1)
- SLC9C2 (solute carrier family 9 member C2 (putative))
- STK39 (serine/threonine kinase 39)
- TPCN1 (two pore segment channel 1)
- TPCN2 (two pore segment channel 2)
- TRPM4 (transient receptor potential cation channel subfamily M member 4)
- UNC80 (unc-80 homolog, NALCN channel complex subunit)
- WNK1 (WNK lysine deficient protein kinase 1)
- WNK3 (WNK lysine deficient protein kinase 3)
- WNK4 (WNK lysine deficient protein kinase 4)

GO term: sodium ion transport
The directed movement of sodium ions (Na+) into, out of or within a cell, or between cells, by means of some agent such as a transporter or pore.
Identifier: GO:0006814
Synonyms: sodium transport
Parent terms: is a metal ion transport
Child terms with annotated genes: renal sodium ion transport (11); sodium ion transmembrane transport (122)
